Curated Gene Ontology annotations of one organism
Evidence codes: IDA direct assay

catechol oxidase activity (molecular function, GO:0004097)
- PPO (Tyrosinase copper-binding domain-containing protein): enables, IDA PMID:15686433

Organism: Cynara cardunculus var. scolymus
